carnosine biosynthetic process
Rattus norvegicus, Gene Ontology annotations

The chemical reactions and pathways resulting in the formation of the dipeptide beta-alanyl-L-histidine (carnosine).

Identifier: GO:0035499
Synonyms: carnosine anabolism; carnosine biosynthesis; carnosine formation; carnosine synthesis
Parent terms: is a amino acid biosynthetic process; is a carnosine metabolic process; is a carboxylic acid biosynthetic process
Aspect: biological process
Evidence codes: IEA electronic annotation; ISO sequence orthology

Genes annotated directly (1):
- Carns1 (carnosine synthase 1): acts upstream of or within, ISO | involved in, IEA; ISO
